microRNA set: NONHSAG000542
Species: Homo sapiens
Database: miEAA, NPInter precursor

microRNAs (1):
hsa-mir-150
